microRNA set: myo-inositol:proton symporter activity (GO:0005366)
Species: Homo sapiens
Database: miEAA, GO Annotations indirect mature

microRNAs (17):
hsa-miR-1207-5p, hsa-miR-1910-3p, hsa-miR-2682-5p, hsa-miR-335-5p, hsa-miR-34b-5p, hsa-miR-381-3p, hsa-miR-4270, hsa-miR-4441, hsa-miR-449c-5p, hsa-miR-4705, hsa-miR-4763-3p, hsa-miR-6511a-5p, hsa-miR-6754-5p, hsa-miR-6808-5p, hsa-miR-6826-5p, hsa-miR-6893-5p, hsa-miR-940
